Organism: Rattus norvegicus
Source: Alliance of Genome Resources disease annotations
Evidence codes: IEA electronic annotation; IEP expression pattern; IMP mutant phenotype

Associated genes (9):
- Apoa1 (apolipoprotein A1): implicated via orthology, IEA based on APOA1 (Hsa)
- Ccl11 (C-C motif chemokine ligand 11): marker via orthology, IEA based on CCL11 (Hsa)
- Ccl2 (C-C motif chemokine ligand 2): marker, IEP PMID:10844611; IEP PMID:11135063; IEP PMID:20231821
- Ccl7 (C-C motif chemokine ligand 7): marker, IEP PMID:10385480
- Crp (C-reactive protein): implicated via orthology, IEA based on CRP (Hsa)
- Edn1 (endothelin 1): marker, IEP PMID:9893116
- Nfe2l2 (NFE2 like bZIP transcription factor 2): marker, IEP PMID:23512109
- Rnls (renalase, FAD-dependent amine oxidase): marker, IEP PMID:24022426
- Xdh (xanthine dehydrogenase): implicated, IMP PMID:15933230

Further genes annotated to more specific terms (16):
Ace Ambp B2m Bmp7 Calca Cfb Cxcr1 Cxcr2 Cyb5a Fan1 Il1rn Il3 Pgf Rbp4 Retn Tlr1

Disease: interstitial nephritis
Inflammation of the interstitial tissue of the kidney. This term is generally used for primary inflammation of KIDNEY TUBULES and/or surrounding interstitium. For primary inflammation of glomerular interstitium, see GLOMERULONEPHRITIS. Infiltration of the inflammatory cells into the interstitial compartment results in EDEMA, increased spaces between the tubules, and tubular renal dysfunction.
Identifier: DOID:1063
Synonyms: interstitial nephritides; renal tubulo-interstitial disease; tubulointerstitial nephritides; tubulointerstitial nephritis
Parent terms: is a nephritis
Child terms with annotated genes: karyomegalic interstitial nephritis (1); pyelonephritis (16)
